Nager syndrome
Homo sapiens, DisGeNET, all sources

UMLS: C0265245
Class: Disease or Syndrome

Score 0.3 or more (1):
- SF3B4 (splicing factor 3b subunit 4)

Score below 0.1, mostly text-mined (5):
PRRX1, SNRPB, ZFP37, IKBKG, PRRX2
